respiratory tube development
Canis lupus familiaris, Gene Ontology annotations

The process whose specific outcome is the progression of the respiratory tube over time, from its formation to the mature structure. The respiratory tube is assumed to mean any tube in the respiratory tract.

Identifier: GO:0030323
Parent terms: is a tube development; is a animal organ development
Child terms with annotated genes: lung development (25)
Aspect: biological process
Evidence codes: IEA electronic annotation

Genes annotated directly (2):
- FOXF1 (forkhead box F1): involved in, IEA
- PCSK5 (proprotein convertase subtilisin/kexin type 5): involved in, IEA

Further genes annotated to more specific terms (24):
- BAG6 (BAG cochaperone 6)
- BMP4 (bone morphogenetic protein 4)
- BMPR2 (bone morphogenetic protein receptor type 2)
- CCDC40 (coiled-coil domain 40 molecular ruler complex subunit)
- CLDN18 (claudin 18)
- CTSH (cathepsin H)
- DNAAF1 (dynein axonemal assembly factor 1)
- EPAS1 (endothelial PAS domain protein 1)
- ERRFI1 (ERBB receptor feedback inhibitor 1)
- FBN1 (fibrillin 1)
- FGF10 (fibroblast growth factor 10)
- FOXJ1 (forkhead box J1)
- ITGA3 (integrin subunit alpha 3)
- NFIB (nuclear factor I B)
- NPHP3 (nephrocystin 3)
- PDPN (podoplanin)
- PKDCC (protein kinase domain containing, cytoplasmic)
- PROX1 (prospero homeobox 1)
- RCN3 (reticulocalbin 3)
- SOX11 (SRY-box transcription factor 11)
- STRA6 (signaling receptor and transporter of retinol STRA6)
- TBX2 (T-box transcription factor 2)
- WFDC2 (WAP four-disulfide core domain 2)
- WNT11 (Wnt family member 11)
